# ZNF814 (zinc finger protein 814)

Organism: Homo sapiens
Source: ChEA3 tissue library, urinary
Content: genes co-expressed with the factor in samples of this tissue

Co-expressed genes (300):
ZNF587, NPIPB4, ZNF506, ARL17B, MPV17L, UBAP1L, ZNF549, CATSPER2, POLR2J3, ZNF26, ZNF320, VPS53, GTF2IRD2, ZNF397, ZNF264, GK5, ZNF587B, MAPKAPK5, C3orf62, ZNF8, ELMOD3, TOR1AIP2, SRP72P2, PCBD2, ZNF431,
ZNF562, ZNF557, CENATAC, MLANA, N4BP2L2, PROX2, CFLAR, AGO3, ARIH1, HINFP, ZNF891, EP400P1, LRCH3, HERC4, TAS2R4, AVIL, CEP43, FAM227A, SCAND2P, CTD-2245F17.3, ZNF429, POM121L7P, PCSK7, NRDE2, NKTR,
HEMK1, USP8, SLC60A2, RP11-226E21.4, ZNF674, RBM28, LRIG2, VMAC, BTBD18, THAP6, ZNF321P, SMG1P7, ZNF726, HCAR1, SFT2D2, ZNF793, SAR1B, PAAF1, BCAS4, ZNF765, PSMG4, RILPL1, PSMD10P1, ZNF37BP, ANKDD1A,
ZNF548, AP4S1, KANSL1, MTO1, SLC25A16, CLN5, AVL9, DRC8, RP11-474L11.5, RSKR, ZNF789, AP5S1, HNRNPA1P54, MRNIP, ZBTB8B, RP11-551L14.4, TVP23C, ZNF675, ZNF785, TAF8, CTD-2026D20.3, NSUN5P1, ZFP14, SRMP2, SLC35A3,
LINC02210, GFOD2, A1BG, SPDYE2, CHST12, XPNPEP3, ZBTB25, SMG1, ZNF445, MDM4, TMEM67, TRMT10B, RPL32P3, WASH5P, AC074141.3, RAD51D, EFCAB5, CLK3, CERS5, ZNF568, CRLF3, OPRD1, ZNF552, TCEANC2, SCAI,
CATSPERB, ORC4, FBXL20, ZNF774, RP11-124L9.1, NCBP3, C2orf81, ZNF514, C12orf76, GABPB2, NAIP, RDH13, FAM221A, BMS1P1, AC109486.1, ZNF430, MED28, L3MBTL1, ZNF383, ZNF7, CBFA2T2, ZNF844, NOPCHAP1, DZANK1, ZNF70,
KCNRG, TRAPPC2, ZNF546, EXOSC6, NEIL1, ZNF250, DELEC1, SUZ12P1, CTD-2540L5.9, RPS6KA5, ZNF621, SPIRE2, XRRA1, TLCD2, ZNF559, UBN2, DNAL1, FUT2, DPH6, RP11-437B10.1, TYW5, ETF1P2, TTYH1, PCDHGA8, TMEM236,
MYCBPAP, ZNF347, MED17, TAS2R3, C6orf163, RPL10AP1, AACS, CTCFL, ZNF329, ZNF619, CTD-2554C21.2, SLC35E3, CYP1A2, THADA, ZNF713, MAVS, DLEU1, AC004813.1, WTIP, MTPAP, PIGL, RSPH3, SH2D3A, SSTR2, CABP4,
ZNF382, STAG3L5P, KCNB1, CNKSR3, RP4-633I8.3, ZNF20, PRAM1, TRIM72, ZNF766, GP6, ADGRD2, ZNF606, RP11-386I23.1, PBOV1, ECT2L, ZBTB8A, RP11-1016B18.1, ZNF121, FAM151B, ZNF605, TSEN2, RP3-522J7.5, CROCCP3, RP1-168P16.3, ABI2,
ZNF829, RABL2B, CTC-559E9.6, METTL21A, SPRYD4, GUSBP2, PXMP4, RP11-286N22.8, IRGQ, GOSR1, FBXO48, SLC27A5, GRM6, ODCP, TCEANC, ZNF439, RP11-124L9.2, NAPB, ZNF611, ZNF345, CTD-2206N4.4, SMAD2, ZNF483, NSUN4, ZNF268,
YIPF4, MYH7B, ZNF470, KCNA7, GTF2IP7, CTD-2522E6.4, CTC-479C5.12, KIAA1328, RP1-217P22.2, RP11-420K10.1, CCDC38, SENP5, POU5F2, ZNF714, CSPG4P12, DMAC2L, EFCAB11, AC002543.2, RAX2, SPDYE10, SMYD4, RP11-44F14.1, HSH2D, HMGB3P21, TMEM68,
TSPAN31, CFAP107, TRIM73, KIN, SIGLEC10, LYRM7, C5AR2, RPP14, FBXO27, YWHAQP5, SBF2, RPAP2, KIR3DX1, CA6, P2RX5-TAX1BP3, ZNF630, ST3GAL2, AMD1P4, ALOX12P2, CA5A, RP4-814D15.1, ZNF835, CASP16P, S100PBP, PLEKHH1
